Organism: Homo sapiens
Source: Enrichr library Rummagene signatures
Set type: gene sets mined from supplementary tables of open-access papers
Resource: https://rummagene.com/

Labelled up (15):
MESP1, HSP90AA4P, CDX1, CDH1, BCAT1, SOX17, HSP90AA1, PDZRN3, PRTG, ANKMY2, WNT8A, KRT18, TRIM71, PPAT, GBX2

Gene list: PMC8260230-elife-64819-supp4.xlsx-Early Late Vs Wymeersch 2019-Guillot Chicken NMPearly DEGs Up In E8 5 NSB
Study: PMC8260230
